# ALDOC

Organism: Homo sapiens
Source: miEAA, NPInter mature

microRNAs (7):
- hsa-miR-1268a
- hsa-miR-615-3p
- hsa-miR-612
- hsa-miR-3151-5p
- hsa-miR-328-3p
- hsa-miR-548t-5p
- hsa-miR-1291
